hepatitis c
Homo sapiens, Harmonizome dataset GWASdb SNP-Disease Associations

A viral infectious disease that results_in inflammation located_in liver, has_material_basis_in Hepatitis C virus, which is transmitted_by blood from an infected person enters the body of an uninfected person. The infection has_symptom fever, has_symptom fatigue, has_symptom loss of appetite, has_symptom nausea, has_symptom vomiting, has_symptom abdominal pain, has_symptom clay-colored bowel movements, has_symptom joint pain, and has_symptom jaundice. (Human Disease Ontology, DOID_1883)

Link: http://jjwanglab.org/gwasdb/gwasdb2/gwasdb2/go_trait/DOID:1883
Set type: disease
Association: gene-disease associations by manual GWAS curation
Measurement: genetic association by data aggregation from genome-wide association and other genetic association studies

Genes (54):
- ITPA (inosine triphosphatase)
- IFNL3 (interferon lambda 3)
- DDRGK1 (DDRGK domain containing 1)
- DEPDC5 (DEP domain containing 5, GATOR1 subcomplex subunit)
- TSBP1 (testis expressed basic protein 1)
- MERTK (MER proto-oncogene, tyrosine kinase)
- RNF7 (ring finger protein 7)
- BTNL2 (butyrophilin like 2)
- GLT8D2 (glycosyltransferase 8 domain containing 2)
- EFCAB14 (EF-hand calcium binding domain 14)
- KCNB1 (potassium voltage-gated channel subfamily B member 1)
- SLC22A3 (solute carrier family 22 member 3)
- SNX29 (sorting nexin 29)
- TMEM108 (transmembrane protein 108)
- AK9 (adenylate kinase 9)
- DNASE2B (deoxyribonuclease 2 beta)
- CWH43 (cell wall biogenesis 43 C-terminal homolog)
- MYO15A (myosin XVA)
- HS3ST3A1 (heparan sulfate-glucosamine 3-sulfotransferase 3A1)
- DROSHA (drosha ribonuclease III)
- TANC1 (tetratricopeptide repeat, ankyrin repeat and coiled-coil containing 1)
- IKZF2 (IKAROS family zinc finger 2)
- OPCML (opioid binding protein/cell adhesion molecule like)
- GRIP1 (glutamate receptor interacting protein 1)
- ASIC2 (acid sensing ion channel subunit 2)
- SUGCT (succinyl-CoA:glutarate-CoA transferase)
- SLC1A3 (solute carrier family 1 member 3)
- FMN1 (formin 1)
- HIRA (histone cell cycle regulator)
- LGALS13 (galectin 13)
- SEMA5A (semaphorin 5A)
- SLC19A3 (solute carrier family 19 member 3)
- CLTCL1 (clathrin heavy chain like 1)
- LOC643542
- ITGA1 (integrin subunit alpha 1)
- NR3C2 (nuclear receptor subfamily 3 group C member 2)
- MECOM (MDS1 and EVI1 complex locus)
- ACVR1 (activin A receptor type 1)
- COL19A1 (collagen type XIX alpha 1 chain)
- SKIL (SKI like proto-oncogene)
- LOC100505938
- COL4A1 (collagen type IV alpha 1 chain)
- NTRK2 (neurotrophic receptor tyrosine kinase 2)
- GIGYF1 (GRB10 interacting GYF protein 1)
- LRP1B (LDL receptor related protein 1B)
- MAN2B2 (mannosidase alpha class 2B member 2)
- GALNTL5 (polypeptide N-acetylgalactosaminyltransferase like 5)
- MACF1 (microtubule actin crosslinking factor 1)
- CNTNAP2 (contactin associated protein 2)
- ZNF697 (zinc finger protein 697)
- MTCL1 (microtubule crosslinking factor 1)
- PLCG2 (phospholipase C gamma 2)
- CACNB2 (calcium voltage-gated channel auxiliary subunit beta 2)
- PEPD (peptidase D)
